# Regulation of Glycoprotein Biosynthetic Process (GO:0010559)

Organism: Homo sapiens
Source: Enrichr library GO Biological Process 2026
Set type: genes annotated to a Gene Ontology biological process
Resource: http://www.geneontology.org/

Genes (16):
NECAB2, JAK3, CCL21, CCL19, IL33, CHP1, NECAB3, RAMP1, GATA1, NECAB1, ACOT8, ACER2, MEST, CCDC134, PLCB1, IGF1
